Organism: Danio rerio
Source: Alliance of Genome Resources disease annotations
Evidence codes: IEA electronic annotation

Associated genes (5):
- f3a (coagulation factor III, tissue factor a): marker via orthology, IEA based on F3 (Hsa)
- f3b (coagulation factor III, tissue factor b): marker via orthology, IEA based on F3 (Hsa)
- serpinh1a (serpin peptidase inhibitor, clade H (heat shock protein 47), member 1a): implicated via orthology, IEA based on SERPINH1 (Hsa)
- serpinh1b (serpin peptidase inhibitor, clade H (heat shock protein 47), member 1b): implicated via orthology, IEA based on SERPINH1 (Hsa)
- tfpia (tissue factor pathway inhibitor a): marker via orthology, IEA based on TFPI (Hsa)

Disease: preterm premature rupture of the membranes
A female reproductive system disease characterized by rupture of chorioamniotic membranes before 37 weeks of gestation.
Identifier: DOID:0111144
Synonyms: PPROM; preterm premature rupture of fetal membranes; preterm PROM (pregnancy)
Parent terms: is a female reproductive system disease; is a Fetal Membranes, Premature Rupture
